cellular pigment accumulation
Xenopus tropicalis, Gene Ontology annotations

The aggregation of coloring matter in a particular location in a cell, occurring in response to some external stimulus.

Identifier: GO:0043482
Parent terms: is a cellular pigmentation; is a pigment accumulation; is a cellular response to stimulus
Aspect: biological process
Evidence codes: IMP mutant phenotype

Genes annotated directly (1):
- shroom2 (shroom family member 2): acts upstream of or within, IMP PMID:16987870
